Compounds and their targets, DGIdb
Organism: Homo sapiens

LACTOFEN: PPARA (DTC); AR (DTC)
P-T-OCTYLPHENOL: PPARA (DTC); AR (DTC); ESR1 (DTC)
LXR-623: PPARA (DTC); NR1H2 (agonist; ChEMBL); NR1H3 (agonist; ChEMBL)
12-HYDROXY-OCTADECANOIC ACID: PPARA (DTC); PPARD (DTC)
2-hydroxyatorvastatin: PPARA (PharmGKB); CYP3A (PharmGKB); CYP3A4 (PharmGKB)
ROMAZARIT: PPARA (TTD)
GW-409544: PPARA (TTD)
AVE0897: PPARA (TTD)
LOBEGLITAZONE: PPARA (TTD)
ZYH-1: PPARA (TTD)
ZYH-7: PPARA (TTD)
CDT-fenofibrate: PPARA (TTD)
MC-3001: PPARA (TTD)
MC-3002: PPARA (TTD)
Flavonoid derivative 8: PPARA (TTD)
PMID25416646-Compound-Figure5-H: PPARA (TTD)
OXEGLITAZAR: PPARA (TTD)
ONO-5129: PPARA (TTD)
PMID25416646-Compound-Figure5-A: PPARA (TTD)
GFT14: PPARA (TTD, TdgClinicalTrial)
DRF 10945: PPARA (TdgClinicalTrial)
GTF505: PPARA (TdgClinicalTrial); PPARD (TdgClinicalTrial); PPARG (TdgClinicalTrial)
ZYH7: PPARA (agonist; ChEMBL)
CHOLINE FENOFIBRATE: PPARA (agonist; ChEMBL)
DRF-10945: PPARA (agonist; ChEMBL)
PEMAFIBRATE: PPARA (agonist; ChEMBL)
CP-778875: PPARA (agonist; ChEMBL)
AVE8134: PPARA (agonist; ChEMBL)
GW590735: PPARA (agonist; ChEMBL)
SAROGLITAZAR: PPARA (agonist; ChEMBL); PPARG (agonist; ChEMBL)
CIPROFIBRATE: PPARA (agonist; ChEMBL, DTC, GuideToPharmacology, TTD); JUN (DTC); MPHOSPH8 (DTC)
MK-0767: PPARA (agonist; ChEMBL, GuideToPharmacology); PPARG (agonist; ChEMBL, GuideToPharmacology)
CHIGLITAZAR: PPARA (agonist; ChEMBL, GuideToPharmacology, TTD); PPARD (agonist; ChEMBL); PPARG (agonist; ChEMBL, GuideToPharmacology)
ELAFIBRANOR: PPARA (agonist; ChEMBL, GuideToPharmacology, TTD); PPARD (agonist; ChEMBL, TTD); PPARG (agonist; GuideToPharmacology)
IMIGLITAZAR: PPARA (agonist; ChEMBL, GuideToPharmacology, TTD); PPARG (agonist; ChEMBL)
LY-518674: PPARA (agonist; ChEMBL, GuideToPharmacology, TTD, TdgClinicalTrial)
K-877: PPARA (agonist; ChEMBL, TTD)
TESAGLITAZAR: PPARA (agonist; ChEMBL, TTD); PPARG (agonist; ChEMBL)
NAVEGLITAZAR: PPARA (agonist; ChEMBL, TTD, TdgClinicalTrial); PPARG (agonist; ChEMBL, TdgClinicalTrial)
8S-HETE: PPARA (agonist; GuideToPharmacology)
